# NRBP1

Organism: Homo sapiens
Source: Harmonizome dataset Pathway Commons Protein-Protein Interactions
Set type: interacting protein
Association: protein-protein associations from low-throughput or high-throughput protein-protein interaction data
Measurement: association by data aggregation

nuclear receptor binding protein 1.  (NCBI Entrez Gene Database, 29959)

Genes (487):
SNX13, RSU1, DIDO1, ATP6V1A, RALB, SNX14, GSK3B, HSPA1B, ARL8A, SNAP23, ACTN4, ELMO3, PLEKHG3, PLEK2, RTN3, BLOC1S6, PRKAG1, PDCD4, SCFD1, TAGLN2, RAP1A, MAP2K3, CISD2, CDK1, PRKCD,
CSNK2A2, PRKAR2A, RAB21, AP2B1, ERGIC3, TRIM24, SEPTIN11, CDIPT, CPNE3, SPTBN1, PITPNB, STX5, COMMD3, EPB41L2, PLA2G4B, ATG7, COPB1, ANXA3, VTI1A, GRIPAP1, VPS33A, ANXA4, CASK, FNBP1L, PIK3R1,
UHRF1, TLN1, SCAMP2, PPM1A, ANXA5, AKT1S1, BCCIP, EXOC7, RABL6, RBX1, ERGIC1, IQGAP1, RAPGEF4, LGR5, ULK3, DOCK5, SEPTIN9, VAPA, CNPY3, MAPK8IP3, CHMP2A, ARF1, IQGAP2, RINT1, HCFC1,
VAPB, VTA1, SKP1, VAV2, SMC3, NRAS, CFL1, AHNAK, TLN2, VPS51, ATP6V1E1, RANBP1, CANX, ATP6V1H, GAA, CNN2, FLNB, RAB14, RHOT2, SFT2D3, CSNK2B, STAT3, SYNJ2BP, MCM2, GADD45A,
MAPK14, EXOC5, GRB2, RIBC2, EHD4, GDI2, STXBP3, OSBPL10, SEC23A, SGK3, KLC1, AP1M2, EPHA2, COPZ1, SEC61A1, PLEKHA7, SMC1A, STX3, LRCH4, VPS18, ANXA2, VPS4B, ANXA7, CDKN1A, ACOT11,
WASF2, RASL11A, STX18, RAB8A, GOSR2, GOPC, SNX4, URGCP, VPS37B, SMAD2, ARAP1, ZW10, XPOT, VIPAS39, PLA2G4A, CENPV, PKN2, STX4, GIGYF2, ATG5, ARHGEF10L, ECSIT, SEC61B, SYK, RAB6A,
RAP1GDS1, MAD2L1, STXBP2, PLIN3, CHMP5, PLEKHA2, PPP4R3A, RACK1, ANXA9, TSC22D4, NCAPG, DGKQ, CHMP1A, USP9X, PLEKHF2, SCAMP1, SNX3, MAPK3, TSC22D1, SLC25A33, TXLNG, CTNND1, VAC14, ZWINT, WASHC2A,
RAB1A, LGMN, SNPH, RAP2B, PPP1CC, STX12, OSBP, TXLNA, PLEKHA5, COPS5, BAZ1B, TRIM28, VPS16, CPNE1, PSEN1, EXOC2, RAB35, ILKAP, ATP6V0D1, RAC1, HOOK1, STEAP3, SNX12, SEL1L, ZWILCH,
RAB9A, HGS, PIK3C2B, SCAMP3, TAP1, ARHGAP35, DYNC1LI2, ANKRD11, PIN1, GOSR1, TK1, VPS28, SEPTIN2, TJP2, TEC, VPS26A, STOML2, RAB23, SIGMAR1, PRKDC, CDK5, MVP, VPS25, GLYR1, PTK2,
ANXA6, DIAPH1, MAPRE1, GOLPH3, DNM2, LIN7C, KIF2A, RAB2A, TNFAIP8, RIMS1, ERLIN1, PPP1CB, GNAI2, ARHGAP8, EPS8, SART3, ARL2, WASL, ARF4, NUDC, DCTN3, GNB1, CLTC, DOCK6, VPS33B,
BAZ1A, ASAH1, RANGAP1, STAT1, DNMBP, PGAM5, TP53BP2, RHOT1, COPB2, LAMP1, PHB2, KIFC1, CLTA, GNAS, SWAP70, USE1, NSF, TOM1, RHEB, NSMCE3, AP3D1, FRMPD3, ZFYVE1, MAPK8, RAC3,
ACAP2, EXOC3, SMAD4, SEPTIN10, TRAPPC4, BCAP31, PLEC, ANXA1, CHP1, ARL1, EIF2B3, RAB5C, SCARB2, SMC2, PLEKHH1, IST1, KIF4A, VAMP8, RAN, KIF20B, ASPSCR1, EIF2B1, MTOR, PDCD6IP, BET1,
PITPNA, SEC31A, RABEP1, PTP4A1, RAB18, ATP6V1C2, AIDA, GNA11, ANXA11, ERLIN2, CACYBP, KLC4, SYNE2, STAMBPL1, CALR, CDK4, RAB43, ATP6V1D, NUP50, GBF1, PPP1R9B, TPX2, STARD5, HTT, RABAC1,
ELOC, CAB39, ATM, PPP2CA, BCAP29, STAM, VPS35, TM9SF1, SNF8, MAPK1, SEPTIN8, MARK2, EIF2B2, CHD4, RRAS2, PDS5A, ARCN1, RPS6KA5, DCTN2, CHD3, ELOB, AGK, AP1G1, SDF4, VASP,
PDCD6, DGKK, MAPK7, GNAI1, LRP10, DYNC1I2, XPO7, SEPTIN14, ATP6V1B2, RAB13, STX17, CCND1, UNC93B1, SHB, PTPN1, TAF1, KIF5B, RABL3, ABR, XPO4, BIN1, KLC2, ATP6V1G1, EIF2D, COG4,
PDS5B, MLF1, CDC42, SCFD2, SEC22B, RAB10, EPS8L2, BLOC1S5, RACGAP1, RHOA, LRIF1, ARL6IP1, NAPG, COG3, IQGAP3, TRRAP, KIF1A, RMND1, GNAI3, SNX1, SNX2, EXOC4, NRF1, STAG1, RAB7A,
UBC, EHD1, PPP1CA, COPE, RAB5A, JAK1, MYO7B, EIF2B4, PRAF2, ATP6V1C1, STARD10, RALA, RAB3GAP1, ADAM10, UCHL3, EIF2B5, COPG1, PPP5C, VPS4A, IPCEF1, MAP2K4, SACM1L, CTNNB1, EPS8L3, SNX5,
DYNC1H1, VPS36, CHMP1B, NIBAN2, CCDC50, CKAP5, PLS1, ELP2, EXOC6, RAB33B, MYH9, TBC1D4, TRAPPC3, GOLIM4, CDC42BPB, SMC4, FGD4, DOCK1, MAPKAPK3, PPP1R7, EXOC1, SAR1A, CDC5L, USH1C, ZFPL1,
VAMP7, TMED10, EXOC8, HLA-C, RAB11B, LMO7, VPS29, RANBP17, RAB17, PHB1, GPRC5A, TJP1, PRKAB1, AP2A1, RAB5B, TFRC, ATP6V0C, RAB19, FLOT1, ADRM1, DST, CD2AP, RIF1, MYOF, VAMP3,
SLC30A9, CADPS2, SPECC1L, CSNK1A1, MOSPD2, SCP2, STX16, TAP2, SEPTIN7, RSF1, DUSP3, USP8

Link: http://www.ncbi.nlm.nih.gov/gene/29959
